Organism: Rattus norvegicus
Source: Rat Genome Database disease ontology annotations
Evidence codes: ISO sequence orthology

Genes annotated directly (1):
- Frmpd4 (FERM and PDZ domain containing 4): ISO from OMIM; ISO from ClinVar PMID:25741868

Disease: non-syndromic X-linked intellectual disability 104
A non-syndromic X-linked intellectual disability characterized by global developmental delay, mild to severe intellectual disability with variable seizures, poor or absent speech, and behavioral problems in males that has material basis in hemizygous mutation in the FRMPD4 gene on chromosome Xp22.2.
Identifier: DOID:0112018
Synonyms: INTELLECTUAL DISABILITY, X-LINKED 104; MRX104; XLID104; X-linked intellectual developmental disorder 104; X-linked mental retardation 104
Parent terms: is a non-syndromic X-linked intellectual disability; is a X-linked recessive disease
